Kinase: RPS6KA6 (ribosomal protein S6 kinase A6)
Organism: Homo sapiens
Source: KEA3, prePPI library
Content: binding partners predicted by PrePPI

Interacting proteins (351):
CAMKK2, AURKC, GRK2, OSGIN1, MAPK7, TGFBR2, MARK2, UBAC1, MAP3K10, CDK18, CLK4, RIPK2, GRK5, MAPK8IP1, PTPRG, DHX34, DCLK1, STK11, MAP4K2, NEK6, CDK2, RBPJ, EIF2AK2, GNAO1, MOK,
CSNK1E, SRPK2, CSNK2A1, CDK9, CAMK2D, MAP2K2, KALRN, STK4, CLEC3B, PRKG2, SLK, CDKL2, TLK1, YWHAE, RPS6KA3, APP, SGK2, MAPK15, EPHB1, PPARGC1A, MICAL1, STK39, CAMK2B, DYRK4, MAP4K3,
MED24, MAP2K7, MAP3K13, MAPK12, ETV1, PKMYT1, HDAC2, MAP2K3, RPS6KB1, PYGO2, BMPR1A, GUCY2F, PTK2, AAK1, NFYA, MAK, TAOK3, CRKL, DAPK2, TRIB1, MTOR, FYN, TSC1, DCLK3, PHKG1,
YWHAB, PAK3, CDK5R1, PLK5, MASP1, CDK15, ABI1, PQBP1, ESR1, IKBKB, HNRNPR, STK26, MAP3K2, MAPK14, CAMK1D, CSNK2A3, STKLD1, DYRK1A, EPHB2, SRMS, MAPK10, ERBB4, MAP4K1, RIOK3, MAP2K6,
PRKCD, PRKAA2, STAT1, GNAQ, CCNB1, JAK1, SGK3, MAP3K5, RIOK1, CSNK1A1, HNRNPK, TEC, FGFR2, PRKAR2A, LMO4, CASK, PRKG1, BMPR1B, CELSR1, NUAK1, CEBPZ, SPEG, KSR1, SIK1, TAOK1,
TLK2, YWHAZ, AKT3, DAPK3, PRKCA, MAPK8IP3, HSPA8, CSK, TGFBR1, SQSTM1, CSNK1D, SAP30BP, MAPK3, SPTBN4, RPLP1, PRKACA, PRKD1, PHKG2, CHUK, ATM, ERBB3, ROCK1, PRKAR1B, IGF1R, BMX,
CREB1, PSKH2, NEK1, SYK, RXRA, NR4A1, MAP3K7, TRAF6, MARK4, ERBB2, ATN1, NUAK2, ULK2, ARAF, MAP3K11, STAT3, CAMK2A, PRKCB, CAMK2G, MKNK1, SFN, WNK2, NOTCH1, SRC, PRKACG,
RPS6KA1, TSSK2, INSR, PNCK, DCLK2, FBN3, DOCK5, PRKCZ, HSPA1L, LATS2, GSK3B, ADIRF, PRKCE, EPHA3, PRKAA1, RPS6KA2, EPHB6, NEK3, MAP3K3, FZD5, PCDH9, NEK10, SYNE4, BCR, PRKD2,
TSSK3, MAPK13, LEF1, MAP3K1, GRIN2B, NLK, HSP90AB1, NEK9, CDK13, BRAF, HIPK4, MAST1, ZEB2, UBE3A, PKN3, HNRNPH2, STK25, SLC25A24, UHMK1, CDC42BPA, CDC42BPG, ACVR1B, CDK1, PRKCQ, MARK1,
STK32A, MAPKAPK2, YWHAH, CENPB, TNNI3K, CCNE1, STK38L, PRKCG, PAK1, HSP90AA1, MARK3, DDR2, GRK6, PAK4, NR4A2, ZNF227, RPS6KC1, EIF2AK3, RAF1, ZNF746, CAMKK1, MAP2K1, ULK1, PRKCH, YWHAG,
DAPK1, STK32C, LATS1, MBP, CHEK1, PIK3R4, RPS6KA6, BMPR2, FRS2, DDX3X, TRIB3, SNRK, ABL2, SLC9A1, MAP3K8, OXSR1, NEK11, STK38, UFM1, IRS1, KIT, STK3, MAPK8, CARMIL1, EP300,
RPS6KA5, MAPK11, UBE2I, ROCK2, NEK5, PKIA, PSKH1, MAPK6, AKT2, EGFR, DNMT1, MYLK, FGFR1, ERG28, PAK5, CDC37, PRKCI, CDK4, SOX2, MAP3K4, AURKA, SBK1, EMX1, MAP4K5, TEX14,
ERN2, CAPN1, MYLK2, IRAK1, DNAJC13, MAP3K19, C2CD3, DSTYK, CDK5, TNK2, MPP1, CAMK1, PRKAR2B, MAPKAPK5, CDC42BPB, GSK3A, CCNG1, RET, MAST2, SRPK1, PRKACB, STK33, MASTL, PAK2, MADD,
FLNA, NEK8, CSNK1G1, PLK1, LIMK2, SIK3, PDPK1, NEK4, EPHA4, HNRNPH1, GRB2, JAK3, RPS6KA4, MAPK1, IRS2, PTK6, CTNNB1, YES1, NCOR2, YWHAQ, LIMK1, MAST3, AKT1, CAMKV, NIM1K,
VRK1
